Set: MP_INCREASED_CIRCULATING_INSULIN_LIKE_GROWTH_FACTOR_I_LEVEL
Species: Mus musculus
Database: MSigDB 2026.2.Mm, Mammalian Phenotype Ontology
Description: increased blood concentration of this polypeptide hormone with growth-regulating, insulin-like, and mitogenic activities
Exact source: MP:0004702

Members (10):
- Abcg2 (ATP binding cassette subfamily G member 2 (Junior blood group))
- Dhtkd1 (dehydrogenase E1 and transketolase domain containing 1)
- Esr2 (estrogen receptor 2 (beta))
- Il1r1 (interleukin 1 receptor, type I)
- Lif (leukemia inhibitory factor)
- Ncoa3 (nuclear receptor coactivator 3)
- Npy2r (neuropeptide Y receptor Y2)
- Pik3r1 (phosphoinositide-3-kinase regulatory subunit 1)
- Pyy (peptide YY)
- Wfs1 (wolframin ER transmembrane glycoprotein)
